GO term: swimming
Species: Danio rerio
Database: Gene Ontology annotations
Description: Self-propelled movement of an organism from one location to another through water, often by means of active fin movement.
Identifier: GO:0036268
Parent terms: is a locomotion
Aspect: biological process
Evidence codes: IGI genetic interaction; IMP mutant phenotype

Genes annotated directly (9):
- klhl40b (kelch like family member 40b): acts upstream of or within, IGI with ZFIN:ZDB-MRPHLNO-130823-1, ZFIN:ZDB-MRPHLNO-130823-3 PMID:23746549
- gba1 (glucosylceramidase beta 1): acts upstream of or within, IMP PMID:26376862
- brf2 (BRF2 general transcription factor IIIB subunit): acts upstream of or within, IMP PMID:40229899
- kcnj10a (potassium inwardly rectifying channel subfamily J member 10a): acts upstream of or within, IMP PMID:23471908
- ccdc141 (coiled-coil domain containing 141): acts upstream of or within, IMP PMID:35350973
- slc39a11 (solute carrier family 39, member 11): acts upstream of or within, IMP PMID:39114488
- vstm2lb (V-set and transmembrane domain containing 2 like b): acts upstream of or within, IMP PMID:35350973
- klhl40a (kelch like family member 40a): acts upstream of or within, IGI with ZFIN:ZDB-MRPHLNO-130823-1, ZFIN:ZDB-MRPHLNO-130823-3 PMID:23746549
- pomk (protein O-mannose kinase): acts upstream of or within, IMP PMID:24925318
